Iars2
Mus musculus, miEAA, miRTarBase mature

microRNAs (15):
mmu-miR-669m-3p, mmu-miR-323-3p, mmu-miR-466o-3p, mmu-miR-466c-3p, mmu-miR-466e-3p, mmu-miR-467g, mmu-miR-466a-3p, mmu-miR-1b-5p, mmu-miR-297b-3p, mmu-miR-669f-3p, mmu-miR-466m-3p, mmu-miR-466p-3p, mmu-miR-466d-3p, mmu-miR-466b-3p, mmu-miR-466n-3p
